microRNA set: vascular endothelial growth factor receptor-2 signaling pathway (GO:0036324)
Species: Rattus norvegicus
Database: miEAA, GO Annotations indirect mature

microRNAs (4):
rno-miR-29b-3p rno-miR-150-5p rno-miR-29a-3p rno-miR-203a-3p
